Relations of Homo sapiens TCF4 in curated interaction databases, through Pathway Commons

TCF4 interacts with ABI1 (IntAct/BioGRID) [PMID 25609649]; ABI2 (IntAct/BioGRID) [PMID 25609649]; ACTL6A (IntAct/BioGRID) [PMID 25609649]; AIRIM (IntAct/BioGRID) [PMID 25416956]; ALKBH4 (IntAct/BioGRID) [PMID 32296183]; ANAPC1 (IntAct/BioGRID) [PMID 25609649]; APBB1 (IntAct) [PMID 24284412]; AQP1 (IntAct/BioGRID) [PMID 25416956]; AR (HPRD) [PMID 12799378]; ARFGAP2 (IntAct/BioGRID) [PMID 28514442, 33961781]; ARHGEF1 (IntAct/BioGRID) [PMID 25416956]; ARHGEF5 (IntAct/BioGRID) [PMID 32296183]; ARL16 (IntAct/BioGRID) [PMID 32296183]; ARMC7 (IntAct/BioGRID) [PMID 25416956]; ARMC8 (IntAct/BioGRID) [PMID 25609649]; ASAP3 (IntAct/BioGRID) [PMID 32296183]; ASCL1 (IntAct/BioGRID/HPRD) [PMID 10903890, 33961781]; ASCL3 (IntAct/BioGRID) [PMID 20211142, 32296183, 33961781]; ASCL4 (IntAct/BioGRID) [PMID 25416956, 32296183]; ASPSCR1 (IntAct/BioGRID) [PMID 25416956]; ATG9A (IntAct/BioGRID) [PMID 32296183]; ATOH7 (IntAct/BioGRID) [PMID 32296183]; ATP11B (IntAct/BioGRID) [PMID 32296183]; ATP6V1B2 (IntAct/BioGRID) [PMID 25416956]; BACH1 (BioGRID) [PMID 26123998].
TCF4 interacts with BANF2 (IntAct/BioGRID) [PMID 32296183]; BCAS2 (IntAct/BioGRID) [PMID 25416956, 31515488]; BCL2L15 (IntAct/BioGRID) [PMID 32296183]; BCL2L2 (IntAct/BioGRID) [PMID 25416956]; BCL2L2-PABPN1 (IntAct/BioGRID) [PMID 25416956]; BCL9 (IntAct) [PMID 11955446]; BHLHA15 (IntAct/BioGRID) [PMID 25609649]; C1orf50 (IntAct/BioGRID) [PMID 32296183]; C1orf56 (IntAct/BioGRID) [PMID 32296183]; CA9 (BioGRID) [PMID 17220880]; CABP5 (IntAct/BioGRID) [PMID 25416956, 29892012, 31515488]; CALM1 (BioGRID/HPRD) [PMID 10757985]; CALM2 (BioGRID/HPRD) [PMID 10757985]; CALM3 (BioGRID/HPRD) [PMID 10757985]; CBFA2T2 (IntAct/BioGRID) [PMID 25609649, 32296183]; CBFA2T3 (IntAct/BioGRID) [PMID 25609649, 26593974, 28514442, 33961781]; CCNH (IntAct/BioGRID) [PMID 32296183]; CD47 (BioGRID) [PMID 29463646]; CDC37 (IntAct/BioGRID) [PMID 32296183]; CDC73 (IntAct/HPRD) [PMID 16630820]; CDKN1A (IntAct/BioGRID) [PMID 25416956]; CDKN2C (IntAct/BioGRID) [PMID 25416956, 25910212, 31515488]; CFAP77 (IntAct/BioGRID) [PMID 25416956]; CHAF1A (IntAct/BioGRID) [PMID 25416956, 32296183]; CHCHD2 (IntAct/BioGRID) [PMID 25416956].
TCF4 interacts with CHD6 (BioGRID) [PMID 36473865]; CHIC2 (IntAct/BioGRID) [PMID 25416956]; CKS1B (IntAct/BioGRID) [PMID 25416956, 32296183]; CLCNKA (IntAct/BioGRID) [PMID 32296183]; CMTR1 (IntAct/BioGRID) [PMID 25609649]; COA5 (IntAct/BioGRID) [PMID 32296183]; CPNE2 (IntAct/BioGRID) [PMID 32296183]; CPOX (IntAct/BioGRID) [PMID 25609649]; CPS1 (IntAct/BioGRID) [PMID 25609649]; CTBP1 (IntAct/BioGRID) [PMID 20211142, 24722188]; CTNNB1 (IntAct/DIP/BioGRID/HPRD) [PMID 9488439, 11713476, 11955446, 12657632, 12727872, 15060161 and 34 more]; CUL4B (BioGRID) [PMID 30945288]; CYFIP2 (IntAct/BioGRID) [PMID 25609649]; DAXX (BioGRID) [PMID 20211142]; DCAF13 (BioGRID) [PMID 29499938]; DDX5 (BioGRID) [PMID 35604033]; DDX6 (IntAct/BioGRID) [PMID 25416956, 32296183]; DEF6 (IntAct/BioGRID) [PMID 25416956, 31515488]; DGCR6 (BioGRID) [PMID 24722188]; DMRT3 (IntAct/BioGRID) [PMID 25416956]; DNTT (IntAct/BioGRID) [PMID 32296183]; DOT1L (IntAct/DIP) [PMID 21103407]; DUSP23 (IntAct/BioGRID) [PMID 32296183]; DUSP29 (IntAct/BioGRID) [PMID 32296183]; EFHC1 (IntAct/BioGRID) [PMID 25416956, 25910212, 31515488, 32296183].
TCF4 interacts with EGLN3 (BioGRID) [PMID 26972000]; EGR1 (IntAct) [PMID 21743491]; EIF4E2 (IntAct/BioGRID) [PMID 25416956]; EIF4EBP1 (IntAct/BioGRID) [PMID 25416956]; EMG1 (BioGRID) [PMID 33961781]; EP300 (IntAct/BioGRID/HPRD) [PMID 17410209]; EPB41L3 (IntAct/BioGRID) [PMID 25416956]; EPHB6 (IntAct/BioGRID) [PMID 25416956, 32296183]; ETS1 (IntAct) [PMID 24562386]; EXOC8 (IntAct/BioGRID) [PMID 32296183]; EXOSC1 (IntAct/BioGRID) [PMID 25416956, 31515488]; FAH (IntAct/BioGRID) [PMID 25416956]; FAM110A (IntAct/BioGRID) [PMID 32296183]; FAM124B (IntAct/BioGRID) [PMID 25416956]; FAM74A4 (IntAct/BioGRID) [PMID 25416956]; FAM74A6 (IntAct) [PMID 25416956]; FERD3L (IntAct/BioGRID) [PMID 25416956, 28514442, 32296183, 33961781]; FERMT2 (IntAct) [PMID 22699938]; FIGLA (IntAct/BioGRID) [PMID 32296183, 33961781]; FLAD1 (IntAct/BioGRID) [PMID 25416956]; FLNA (IntAct/BioGRID) [PMID 25416956]; FRS3 (IntAct/BioGRID) [PMID 25416956]; GEM (IntAct/BioGRID) [PMID 25416956]; GLRX3 (IntAct/BioGRID) [PMID 25416956]; GNG10 (IntAct/BioGRID) [PMID 25416956].
TCF4 interacts with GOLGA8DP (IntAct) [PMID 25416956]; GOLGA8EP (BioGRID) [PMID 25416956]; GOLGA8F (IntAct/BioGRID) [PMID 25416956]; GOLGA8G (IntAct) [PMID 25416956]; GOPC (IntAct/BioGRID) [PMID 25609649]; GORASP2 (IntAct/BioGRID) [PMID 25416956, 29892012]; GPHN (IntAct/BioGRID) [PMID 25609649]; GSE1 (IntAct/BioGRID) [PMID 25609649, 28514442, 33961781]; GTF3C5 (IntAct/BioGRID) [PMID 20211142]; GUCD1 (IntAct/BioGRID) [PMID 25416956]; HAND1 (IntAct/BioGRID) [PMID 25609649]; HAND2 (IntAct/BioGRID) [PMID 25416956, 33961781]; HAT1 (IntAct/BioGRID) [PMID 25416956]; HBP1 (HPRD) [PMID 11500377]; HDAC2 (IntAct) [PMID 26949739]; HEXIM2 (IntAct/BioGRID) [PMID 25609649, 28514442, 33961781]; HIC1 (HPRD) [PMID 16724116]; HIPK2 (BIND) [PMID 15897882]; HMG20A (IntAct/BioGRID) [PMID 28514442, 33961781]; HNRNPC (IntAct/BioGRID) [PMID 30021884]; HSD17B8 (IntAct/BioGRID) [PMID 25609649]; HSPB7 (IntAct/BioGRID) [PMID 25416956, 32296183]; ID1 (IntAct/BioGRID/HPRD) [PMID 9242638, 9584154, 11591653, 20231428, 21988832, 25609649 and 3 more]; ID2 (IntAct/DIP/BioGRID/HPRD) [PMID 8576241, 9242638, 9584154, 11591653, 16549780, 25609649 and 2 more]; ID3 (IntAct/DIP/BioGRID/HPRD) [PMID 8999959, 9242638, 11591653, 25416956, 25609649, 28514442 and 2 more].
TCF4 interacts with ID4 (IntAct/BioGRID/HPRD) [PMID 11756408, 25609649, 28514442, 33961781]; IFNA14 (IntAct) [PMID 33179750]; IFNA4 (IntAct) [PMID 33179750]; IFNA8 (IntAct) [PMID 33179750]; IFNL1 (IntAct) [PMID 33179750]; IL17B (IntAct) [PMID 33179750]; IL3 (IntAct) [PMID 33179750]; IL31 (IntAct) [PMID 33179750]; INS (IntAct/BioGRID) [PMID 25416956]; IRF2BP2 (BioGRID) [PMID 26593974]; JUN (HPRD) [PMID 16007074]; JUP (IntAct/BioGRID/HPRD) [PMID 14517306, 14661054, 16306047]; KAT5 (IntAct) [PMID 32814053]; KCTD14 (IntAct/BioGRID) [PMID 25416956]; KDM1A (BioGRID) [PMID 25609649]; KLC3 (IntAct/BioGRID) [PMID 25416956]; KLHL32 (IntAct/BioGRID) [PMID 25416956]; KLHL38 (IntAct/BioGRID) [PMID 32296183]; LASP1 (IntAct/BioGRID) [PMID 25416956]; LEF1 (IntAct) [PMID 21743491]; LENG1 (IntAct/BioGRID) [PMID 25416956]; LGALS14 (IntAct/BioGRID) [PMID 25416956, 31515488]; LHX4 (BioGRID) [PMID 26871637]; LMO1 (IntAct/BioGRID) [PMID 25416956]; LMO3 (IntAct) [PMID 32814053].
TCF4 interacts with LMO4 (IntAct/BioGRID) [PMID 25416956, 32296183]; LNPEP (IntAct/BioGRID) [PMID 25416956]; LNX1 (IntAct) [PMID 30886144]; LYL1 (BioGRID) [PMID 9242638]; MAD2L2 (IntAct/BioGRID) [PMID 25416956, 32296183]; MAGOHB (IntAct/BioGRID) [PMID 25416956]; MAPKBP1 (IntAct/BioGRID) [PMID 25416956, 32296183]; MARF1 (IntAct/BioGRID) [PMID 32296183]; MATN3 (IntAct/BioGRID) [PMID 25416956, 32296183]; MEMO1 (IntAct/BioGRID) [PMID 25416956, 32296183]; MESP2 (IntAct/BioGRID) [PMID 26186194, 28514442, 33961781]; MLLT10 (IntAct/DIP) [PMID 21103407]; MLLT6 (IntAct/BioGRID) [PMID 25416956]; MORN4 (IntAct/BioGRID) [PMID 25416956, 32296183]; MRFAP1L1 (IntAct/BioGRID) [PMID 25416956]; MRPL10 (IntAct/BioGRID) [PMID 25416956]; MSC (IntAct/BioGRID/HPRD) [PMID 9584154, 32296183]; MSGN1 (IntAct/BioGRID) [PMID 32296183, 33961781]; MSRB3 (IntAct/BioGRID) [PMID 25416956]; MVP (BioGRID) [PMID 24722188]; MYC (BioGRID) [PMID 17220880, 35013218]; MYCN (BioGRID) [PMID 35013218]; MYF6 (IntAct/BioGRID) [PMID 28514442, 33961781]; MYO15B (BioGRID) [PMID 32296183]; MYO5B (IntAct/BioGRID) [PMID 25416956, 32296183].
TCF4 interacts with MYOD1 (IntAct/BioGRID/HPRD) [PMID 8576241, 35140242]; MYOG (IntAct/BioGRID) [PMID 26186194, 28514442, 33961781]; NANOG (BioGRID) [PMID 26687479]; NCK2 (IntAct/BioGRID) [PMID 25416956]; NCKAP1 (IntAct/BioGRID) [PMID 25609649]; NDOR1 (IntAct/BioGRID) [PMID 25416956, 31515488, 32296183]; NECTIN2 (IntAct/BioGRID) [PMID 32296183]; NEK2 (BIND) [PMID 16184168]; NEK6 (IntAct/BioGRID) [PMID 25416956, 29892012, 32296183]; NEK8 (IntAct/BioGRID) [PMID 25416956]; NES (IntAct/BioGRID) [PMID 28514442]; NEU4 (IntAct/BioGRID) [PMID 25416956]; NEUROD1 (IntAct/BioGRID/HPRD) [PMID 11591653, 26186194, 28514442, 32296183, 33961781]; NEUROD4 (IntAct/BioGRID) [PMID 32296183]; NEUROG1 (IntAct/BioGRID) [PMID 25416956, 33961781]; NEUROG3 (IntAct/BioGRID) [PMID 28514442, 32296183, 33961781]; NFAM1 (IntAct/BioGRID) [PMID 32296183]; NFKBID (IntAct/BioGRID) [PMID 32296183]; NHLH1 (IntAct/BioGRID) [PMID 35140242]; NHLH2 (IntAct/BioGRID) [PMID 32296183, 33961781]; NME7 (IntAct/BioGRID) [PMID 25416956, 32296183]; NMUR2 (IntAct/BioGRID) [PMID 25416956]; NOL9 (IntAct/BioGRID) [PMID 25416956]; NOXA1 (IntAct/BioGRID) [PMID 32296183]; NR2C2AP (IntAct/BioGRID) [PMID 25416956].
TCF4 interacts with NR4A1 (IntAct/BioGRID) [PMID 21900206]; NTAQ1 (IntAct) [PMID 30886144]; NTRK1 (BioGRID) [PMID 25921289]; NUDT10 (IntAct/BioGRID) [PMID 25416956]; NUDT22 (IntAct/BioGRID) [PMID 32296183]; NXPE2 (IntAct/BioGRID) [PMID 32296183]; NXT2 (IntAct/BioGRID) [PMID 32296183]; OGT (IntAct/BioGRID) [PMID 25609649]; OLFM3 (IntAct/BioGRID) [PMID 32296183]; ORC4 (IntAct/BioGRID) [PMID 25416956]; OSGIN1 (IntAct/BioGRID) [PMID 25416956, 31515488]; OTUD4 (IntAct/BioGRID) [PMID 25416956]; PARP1 (HPRD) [PMID 17283121]; PATE1 (IntAct/BioGRID) [PMID 25416956, 32296183]; PBLD (IntAct/BioGRID) [PMID 25416956]; PF4V1 (IntAct) [PMID 33179750]; PIAS4 (BioGRID) [PMID 12727872, 15831457, 20211142]; PIN1 (IntAct/BioGRID) [PMID 25416956]; PLEKHN1 (IntAct/BioGRID) [PMID 25416956, 31515488]; POLR1A (IntAct/BioGRID) [PMID 25416956]; POLR1C (IntAct/BioGRID) [PMID 25416956]; POU5F1 (BioGRID) [PMID 26687479]; PPARG (BioGRID) [PMID 15665104]; PPIA (IntAct/BioGRID) [PMID 25416956, 32814053]; PPIL1 (IntAct/BioGRID) [PMID 25416956, 32296183].
TCF4 interacts with PPP1R18 (IntAct/BioGRID) [PMID 25416956]; PRDM6 (IntAct/BioGRID) [PMID 25609649]; PRKAA2 (IntAct/BioGRID) [PMID 25416956]; PRKAB2 (IntAct/BioGRID) [PMID 24722188]; PRKCA (IntAct) [PMID 32814053]; PRKN (IntAct/BioGRID) [PMID 24722188]; PSMA1 (IntAct/BioGRID) [PMID 25416956]; PSMG2 (IntAct/BioGRID) [PMID 25416956]; PTF1A (BioGRID) [PMID 25355311]; PTGER3 (IntAct/BioGRID) [PMID 25416956]; RAB41 (IntAct/BioGRID) [PMID 25416956]; RABIF (IntAct/BioGRID) [PMID 25416956]; RAD51D (IntAct/BioGRID) [PMID 32296183]; RCOR1 (BioGRID) [PMID 33961781]; RECK (BioGRID) [PMID 25416956, 32296183]; RELA (IntAct/BioGRID) [PMID 25416956]; REXO1L1P (IntAct) [PMID 25416956]; REXO1L6P (BioGRID) [PMID 25416956]; RNF14 (BioGRID) [PMID 23449499]; RNF6 (BioGRID) [PMID 26871637, 35278611]; RSPH14 (IntAct/BioGRID) [PMID 25416956, 32296183]; RTRAF (IntAct) [PMID 24608264]; RUNX1T1 (BIND/IntAct/BioGRID/HPRD) [PMID 15333839, 25609649, 28514442, 33961781]; SCNM1 (IntAct) [PMID 30886144]; SCOC (IntAct/BioGRID) [PMID 25416956].
TCF4 interacts with SCX (IntAct/BioGRID) [PMID 32296183]; SDCBP (IntAct/BioGRID) [PMID 30886144, 32296183]; SEC14L4 (IntAct/BioGRID) [PMID 25416956, 32296183]; SETDB1 (IntAct) [PMID 32814053]; SGF29 (IntAct/BioGRID) [PMID 25416956, 25609649, 26186194, 28514442, 32296183, 33961781]; SHFL (IntAct/BioGRID) [PMID 25416956]; SIGLEC6 (IntAct/BioGRID) [PMID 25416956]; SLC39A13 (IntAct/BioGRID) [PMID 25416956]; SLC4A1AP (IntAct/BioGRID) [PMID 25416956]; SMARCC2 (IntAct/BioGRID) [PMID 25609649]; SMARCE1 (IntAct/BioGRID) [PMID 25609649]; SMCP (IntAct/BioGRID) [PMID 25416956]; SMG9 (IntAct/BioGRID) [PMID 32296183]; SMOC1 (IntAct/BioGRID) [PMID 25416956]; SPATC1L (IntAct/BioGRID) [PMID 25416956]; SPG21 (IntAct/BioGRID) [PMID 25416956]; SPO11 (IntAct/BioGRID) [PMID 32296183]; SRSF2 (BioGRID) [PMID 25416956]; STAMBPL1 (IntAct/BioGRID) [PMID 25416956]; STK16 (IntAct/BioGRID) [PMID 25416956]; STX11 (IntAct/BioGRID) [PMID 25416956]; SUMO1 (IntAct) [PMID 23395904]; SZT2 (IntAct/BioGRID) [PMID 25416956]; TAL1 (IntAct/BioGRID) [PMID 8576241, 9242638, 9824680, 16407974, 33961781, 35140242]; TAL2 (IntAct/BioGRID) [PMID 9242638, 25416956, 33961781].
TCF4 interacts with TAPBPL (IntAct/BioGRID) [PMID 25416956, 32296183]; TCEA2 (IntAct/BioGRID) [PMID 25416956]; TCF12 (IntAct/BioGRID) [PMID 25609649, 28514442, 33961781]; TCF15 (BioGRID) [PMID 33961781]; TCF21 (BioGRID) [PMID 21771727]; TCF23 (IntAct/BioGRID) [PMID 32296183, 33961781]; TCF24 (IntAct/BioGRID) [PMID 25609649, 28514442, 32296183, 33961781]; TCF3 (IntAct/BioGRID) [PMID 20211142, 28514442, 33961781]; TCL1A (IntAct/BioGRID) [PMID 25416956]; TDG (BioGRID) [PMID 24532795]; TLE1 (IntAct/BioGRID) [PMID 24596249]; TLE3 (BioGRID) [PMID 29374067]; TLE5 (IntAct/BioGRID) [PMID 25416956]; TMEM213 (BioGRID) [PMID 25416956]; TOP2A (IntAct) [PMID 17983804]; TP53 (IntAct/BioGRID) [PMID 25402006, 25609649]; TP63 (BioGRID) [PMID 30986748]; TRAPPC2L (IntAct/BioGRID) [PMID 25416956, 32296183]; TRIB2 (IntAct) [PMID 25311538]; TRIM24 (IntAct/BioGRID) [PMID 25609649]; TRIM33 (IntAct/BioGRID) [PMID 20603019, 25609649]; TRIM68 (IntAct/BioGRID) [PMID 32296183]; TRIML2 (IntAct/BioGRID) [PMID 32296183]; TSPOAP1 (BioGRID) [PMID 24722188]; TSSC4 (IntAct/BioGRID) [PMID 25416956].
TCF4 interacts with TSSK3 (IntAct/BioGRID) [PMID 25416956]; TSTD2 (IntAct/BioGRID) [PMID 32296183]; TTF2 (IntAct/BioGRID) [PMID 32296183]; TWIST1 (IntAct/BioGRID) [PMID 19534813, 25402006, 25609649, 28514442, 33961781]; TWIST2 (IntAct/BioGRID) [PMID 25416956, 28514442, 33961781]; TXNL4B (IntAct/BioGRID) [PMID 25416956, 31515488]; UBASH3B (IntAct/BioGRID) [PMID 32296183]; UBE2I (IntAct/BioGRID) [PMID 23395904, 23772552]; UHRF2 (BioGRID) [PMID 32372448]; USP11 (IntAct/BioGRID) [PMID 25609649]; UTP23 (IntAct/BioGRID) [PMID 25416956]; VARS1 (IntAct/BioGRID) [PMID 25609649]; VPS28 (IntAct/BioGRID) [PMID 25416956]; WASF1 (IntAct/BioGRID) [PMID 25609649]; WASF2 (IntAct/BioGRID) [PMID 25609649]; WASF4P (BioGRID) [PMID 25609649]; WDR47 (IntAct/BioGRID) [PMID 25609649]; XRCC5 (HPRD) [PMID 17283121]; XRCC6 (HPRD) [PMID 17283121]; YWHAG (IntAct) [PMID 32814053]; ZDHHC24 (IntAct/BioGRID) [PMID 25416956, 32296183]; ZMYND10 (IntAct/BioGRID) [PMID 32296183]; ZNF124 (IntAct/BioGRID) [PMID 25416956, 32296183]; ZNF205-AS1 (BioGRID) [PMID 25416956]; ZNF417 (IntAct/BioGRID) [PMID 25416956].
TCF4 interacts with ZNF587 (IntAct/BioGRID) [PMID 25416956, 32296183]; ZNF688 (BioGRID) [PMID 26871637]; ZNF785 (BioGRID) [PMID 26871637].
TCF4 is in a complex with BCAS2 (CORUM) [PMID 11101529]; BZW1 (CORUM) [PMID 11101529]; CDC5L (CORUM) [PMID 11101529]; CREBBP (CORUM) [PMID 15782138]; CTNNB1 (CORUM) [PMID 15782138, 16007074, 26619963]; CWC15 (CORUM) [PMID 11101529]; DYNC1H1 (CORUM) [PMID 11101529]; EP300 (CORUM) [PMID 15782138]; GCN1 (CORUM) [PMID 11101529]; HDAC6 (CORUM) [PMID 15782138]; HSPA8 (CORUM) [PMID 11101529]; ILF2 (CORUM) [PMID 11101529]; JUN (CORUM) [PMID 16007074]; OVOL2 (CORUM) [PMID 26619963]; PLRG1 (CORUM) [PMID 11101529]; PPM1D (CORUM) [PMID 11101529]; PPP1CA (CORUM) [PMID 11101529]; PRKDC (CORUM) [PMID 11101529]; PRPF19 (CORUM) [PMID 11101529]; RBMX (CORUM) [PMID 11101529]; SCAF8 (CORUM) [PMID 11101529]; SF3B1 (CORUM) [PMID 11101529]; SF3B2 (CORUM) [PMID 11101529]; SF3B4 (CORUM) [PMID 11101529]; SFI1 (CORUM) [PMID 11101529].
TCF4 is in a complex with SFPQ (CORUM) [PMID 11101529]; SNRPA (CORUM) [PMID 11101529]; SNRPA1 (CORUM) [PMID 11101529]; SNRPD1 (CORUM) [PMID 11101529]; SNRPD2 (CORUM) [PMID 11101529]; SNRPD3 (CORUM) [PMID 11101529]; SRRM1 (CORUM) [PMID 11101529]; SRSF1 (CORUM) [PMID 11101529]; SRSF2 (CORUM) [PMID 11101529]; SUMO1 (CORUM) [PMID 15782138]; TOP2A (CORUM) [PMID 11101529].